Organism: Homo sapiens
Source: MSigDB 2026.2.Hs, GO biological process

Members (6):
- SHMT1 (serine hydroxymethyltransferase 1)
- ACADM (acyl-CoA dehydrogenase medium chain)
- SLC25A45 (solute carrier family 25 member 45)
- TMLHE (trimethyllysine hydroxylase, epsilon)
- ALDH9A1 (aldehyde dehydrogenase 9 family member A1)
- BBOX1 (gamma-butyrobetaine hydroxylase 1)

Gene set: GOBP_AMINO_ACID_BETAINE_BIOSYNTHETIC_PROCESS
amino-acid betaine biosynthetic process
Exact source: GO:0006578
